microRNA: mmu-miR-7229-3p
Species: Mus musculus
Database: DIANA-TarBase v9

Targets supported by HITS-CLIP (4):
- Spryd3 (SPRY domain containing 3)
- Ralgapa1 (Ral GTPase activating protein, alpha subunit 1)
- Socs1 (suppressor of cytokine signaling 1)
- Hspa5 (heat shock protein family A (Hsp70) member 5)
